Organism: Homo sapiens
Source: miEAA, TransmiR Transcription factors precursor

microRNAs (373):
hsa-let-7f-2, hsa-let-7i, hsa-mir-10392, hsa-mir-10393, hsa-mir-10394, hsa-mir-10396a, hsa-mir-10397, hsa-mir-10399, hsa-mir-103a-1, hsa-mir-106b, hsa-mir-107, hsa-mir-1178, hsa-mir-1180, hsa-mir-1181, hsa-mir-1183, hsa-mir-1204, hsa-mir-1205, hsa-mir-1206, hsa-mir-1207, hsa-mir-12119, hsa-mir-12130, hsa-mir-12136, hsa-mir-1225, hsa-mir-1228, hsa-mir-1234,
hsa-mir-1236, hsa-mir-1244-1, hsa-mir-1245a, hsa-mir-1245b, hsa-mir-1248, hsa-mir-1255a, hsa-mir-1255b-2, hsa-mir-1271, hsa-mir-1278, hsa-mir-128-1, hsa-mir-1285-1, hsa-mir-1287, hsa-mir-1288, hsa-mir-1291, hsa-mir-1294, hsa-mir-1304, hsa-mir-1306, hsa-mir-1307, hsa-mir-1322, hsa-mir-141, hsa-mir-148b, hsa-mir-151a, hsa-mir-1539, hsa-mir-15a, hsa-mir-16-1,
hsa-mir-181c, hsa-mir-181d, hsa-mir-1843, hsa-mir-1908, hsa-mir-191, hsa-mir-1914, hsa-mir-192, hsa-mir-194-2, hsa-mir-200a, hsa-mir-200b, hsa-mir-200c, hsa-mir-21, hsa-mir-2116, hsa-mir-2278, hsa-mir-2355, hsa-mir-23b, hsa-mir-24-1, hsa-mir-2467, hsa-mir-25, hsa-mir-26a-1, hsa-mir-27b, hsa-mir-2909, hsa-mir-29b-2, hsa-mir-29c, hsa-mir-3064,
hsa-mir-30c-1, hsa-mir-30e, hsa-mir-3115, hsa-mir-3122, hsa-mir-3124, hsa-mir-3130-2, hsa-mir-3136, hsa-mir-3137, hsa-mir-3138, hsa-mir-3140, hsa-mir-3143, hsa-mir-3146, hsa-mir-3153, hsa-mir-3155a, hsa-mir-3157, hsa-mir-3159, hsa-mir-3175, hsa-mir-3180-2, hsa-mir-3180-3, hsa-mir-3180-5, hsa-mir-3183, hsa-mir-3184, hsa-mir-3188, hsa-mir-3189, hsa-mir-3198-1,
hsa-mir-3198-2, hsa-mir-32, hsa-mir-320a, hsa-mir-335, hsa-mir-339, hsa-mir-33a, hsa-mir-3613, hsa-mir-3614, hsa-mir-3618, hsa-mir-3648-2, hsa-mir-3651, hsa-mir-3652, hsa-mir-3654, hsa-mir-3655, hsa-mir-3660, hsa-mir-3661, hsa-mir-3662, hsa-mir-3666, hsa-mir-3675, hsa-mir-3677, hsa-mir-3681, hsa-mir-374a, hsa-mir-374b, hsa-mir-378d-2, hsa-mir-378j,
hsa-mir-3909, hsa-mir-3910-2, hsa-mir-3912, hsa-mir-3913-1, hsa-mir-421, hsa-mir-422a, hsa-mir-423, hsa-mir-425, hsa-mir-4256, hsa-mir-4258, hsa-mir-4263, hsa-mir-4265, hsa-mir-4280, hsa-mir-4315-2, hsa-mir-4425, hsa-mir-4434, hsa-mir-4435-1, hsa-mir-4435-2, hsa-mir-4437, hsa-mir-4438, hsa-mir-4440, hsa-mir-4441, hsa-mir-4444-1, hsa-mir-4448, hsa-mir-4452,
hsa-mir-4453, hsa-mir-4457, hsa-mir-4470, hsa-mir-4477b, hsa-mir-4482, hsa-mir-4485, hsa-mir-4492, hsa-mir-4493, hsa-mir-4496, hsa-mir-4499, hsa-mir-4503, hsa-mir-4504, hsa-mir-4506, hsa-mir-4507, hsa-mir-4511, hsa-mir-4512, hsa-mir-4518, hsa-mir-4519, hsa-mir-4522, hsa-mir-4523, hsa-mir-4530, hsa-mir-4534, hsa-mir-4537, hsa-mir-4538, hsa-mir-4539,
hsa-mir-4638, hsa-mir-4640, hsa-mir-4642, hsa-mir-4645, hsa-mir-4646, hsa-mir-4648, hsa-mir-4651, hsa-mir-4655, hsa-mir-4657, hsa-mir-4659a, hsa-mir-4659b, hsa-mir-4666a, hsa-mir-4667, hsa-mir-4680, hsa-mir-4691, hsa-mir-4706, hsa-mir-4707, hsa-mir-4716, hsa-mir-4721, hsa-mir-4727, hsa-mir-4733, hsa-mir-4738, hsa-mir-4741, hsa-mir-4750, hsa-mir-4751,
hsa-mir-4753, hsa-mir-4754, hsa-mir-4757, hsa-mir-4771-2, hsa-mir-4773-1, hsa-mir-4775, hsa-mir-4779, hsa-mir-4782, hsa-mir-4793, hsa-mir-4795, hsa-mir-4799, hsa-mir-4802, hsa-mir-4803, hsa-mir-492, hsa-mir-4999, hsa-mir-499a, hsa-mir-5001, hsa-mir-5004, hsa-mir-5009, hsa-mir-5010, hsa-mir-5047, hsa-mir-5087, hsa-mir-5088, hsa-mir-5091, hsa-mir-5094,
hsa-mir-5188, hsa-mir-5190, hsa-mir-5194, hsa-mir-544b, hsa-mir-545, hsa-mir-548at, hsa-mir-548c, hsa-mir-548e, hsa-mir-548h-2, hsa-mir-548l, hsa-mir-548o, hsa-mir-548o-2, hsa-mir-548s, hsa-mir-548t, hsa-mir-548u, hsa-mir-554, hsa-mir-555, hsa-mir-5585, hsa-mir-5692c-2, hsa-mir-5695, hsa-mir-5696, hsa-mir-5698, hsa-mir-5706, hsa-mir-581, hsa-mir-586,
hsa-mir-588, hsa-mir-589, hsa-mir-591, hsa-mir-593, hsa-mir-598, hsa-mir-6073, hsa-mir-6077, hsa-mir-6079, hsa-mir-6081, hsa-mir-6083, hsa-mir-609, hsa-mir-612, hsa-mir-6125, hsa-mir-616, hsa-mir-619, hsa-mir-623, hsa-mir-625, hsa-mir-627, hsa-mir-628, hsa-mir-629, hsa-mir-632, hsa-mir-636, hsa-mir-639, hsa-mir-647, hsa-mir-6501,
hsa-mir-6505, hsa-mir-6511b-1, hsa-mir-6514, hsa-mir-6515, hsa-mir-6516, hsa-mir-6529, hsa-mir-658, hsa-mir-659, hsa-mir-664a, hsa-mir-6728, hsa-mir-6729, hsa-mir-6731, hsa-mir-6737, hsa-mir-6743, hsa-mir-6747, hsa-mir-6748, hsa-mir-6751, hsa-mir-6752, hsa-mir-6755, hsa-mir-6757, hsa-mir-6758, hsa-mir-6759, hsa-mir-6766, hsa-mir-6767, hsa-mir-6770-3,
hsa-mir-6771, hsa-mir-6773, hsa-mir-6780a, hsa-mir-6780b, hsa-mir-6781, hsa-mir-6783, hsa-mir-6784, hsa-mir-6796, hsa-mir-6797, hsa-mir-6801, hsa-mir-6802, hsa-mir-6803, hsa-mir-6804, hsa-mir-6805, hsa-mir-6806, hsa-mir-6807, hsa-mir-6812, hsa-mir-6817, hsa-mir-6820, hsa-mir-6822, hsa-mir-6826, hsa-mir-6831, hsa-mir-6832, hsa-mir-6837, hsa-mir-6840,
hsa-mir-6844, hsa-mir-6849, hsa-mir-6851, hsa-mir-6856, hsa-mir-6857, hsa-mir-6861, hsa-mir-6862-1, hsa-mir-6862-2, hsa-mir-6863, hsa-mir-6866, hsa-mir-6868, hsa-mir-6871, hsa-mir-6872, hsa-mir-6875, hsa-mir-6878, hsa-mir-6879, hsa-mir-6882, hsa-mir-6883, hsa-mir-6884, hsa-mir-6886, hsa-mir-6887, hsa-mir-7-1, hsa-mir-7-3, hsa-mir-7106, hsa-mir-7109,
hsa-mir-7111, hsa-mir-7113, hsa-mir-759, hsa-mir-760, hsa-mir-761, hsa-mir-762, hsa-mir-766, hsa-mir-7845, hsa-mir-7847, hsa-mir-7856, hsa-mir-8055, hsa-mir-8066, hsa-mir-8072, hsa-mir-8075, hsa-mir-877, hsa-mir-93, hsa-mir-937, hsa-mir-939, hsa-mir-940, hsa-mir-942, hsa-mir-943, hsa-mir-98, hsa-mir-9898

microRNA set: ATF2
